Organism: Homo sapiens
Source: Probes & Drugs

Targets (4):
- ACHE (acetylcholinesterase (Yt blood group)): biochemical pActivity 4.71
- BCHE (butyrylcholinesterase): covalent; biochemical pActivity 5.29
- MAOA (monoamine oxidase A): biochemical pActivity 5.11
- MAOB (monoamine oxidase B): biochemical pActivity 5.29

Compound: PD168471
